Organism: Homo sapiens
Source: Enrichr library GO Biological Process 2026
Set type: genes annotated to a Gene Ontology biological process
Resource: http://www.geneontology.org/

Genes (24):
BMP4 COPS3 CYP27B1 DSG1 DSP ETV4 FOXC1 IL20 KDF1 MACROH2A1 MACROH2A2 MED1 NCOA3 NME2 NUMA1 PKP1 PRKCH SFN SFRP4 SPRR5 SULT2B1 TRIM16 VDR ZBED2

Gene list: Positive Regulation of Epidermal Cell Differentiation (GO:0045606)
